Organism: Aspergillus nidulans FGSC A4
Source: Gene Ontology annotations
Aspect: biological process
Evidence codes: IBA biological aspect of ancestor

Genes annotated directly (1):
- azgA (protein azgA): involved in, IBA

GO term: guanine transport
The directed movement of guanine, 2-amino-6-hydroxypurine, into, out of or within a cell, or between cells, by means of some agent such as a transporter or pore.
Identifier: GO:0015854
Parent terms: is a purine nucleobase transport
